Organism: Homo sapiens
Source: Gene Ontology annotations
Aspect: molecular function
Evidence codes: EXP inferred from experiment; IBA biological aspect of ancestor; IDA direct assay; IGI genetic interaction; IMP mutant phenotype; TAS traceable author statement

Genes annotated directly (3):
- SLC25A42 (solute carrier family 25 member 42): enables, EXP PMID:19429682; IDA PMID:19429682; IMP PMID:40925986
- SLC25A16 (solute carrier family 25 member 16): enables, IGI with UniProtKB:P38702 PMID:11158296; IMP PMID:40925986; TAS; IBA
- SLC25A17 (solute carrier family 25 member 17): enables, IDA PMID:22185573; IBA

GO term: coenzyme A transmembrane transporter activity
Enables the transfer of coenzyme A from one side of a membrane to the other. Coenzyme A, 3'-phosphoadenosine-(5')diphospho(4')pantatheine, is an acyl carrier in many acylation and acyl-transfer reactions in which the intermediate is a thiol ester.
Identifier: GO:0015228
Parent terms: is a organophosphate ester transmembrane transporter activity; is a nucleobase-containing compound transmembrane transporter activity; is a sulfur compound transmembrane transporter activity
